Psoriasis
Homo sapiens, Enrichr library DisGeNET

Set type: genes associated with a disease
Resource: https://www.disgenet.org

Genes (816):
NEDD8, GCG, S100A9, RIGI, CD69, CYP2D6, ANGPTL2, GNA12, FBXL19, PGLYRP3, HLA-B, EBNA1BP2, FNBP1, RASIP1, LOC107984148, IL38, CCL20, RGS6, TRBV20OR9-2, CD6, FOXP3, BW16, TAB3, CDK5, SLIT3,
TCF19, ARHGEF2, REG1A, TLR4, KIR3DS1, LYVE1, PPARG, TYR, SLC22A5, TIMP1, SERPINB1, NF1, IKZF3, CXCL11, HBEGF, TNFSF15, ANTXR2, SGCG, STIM1, CFB, STAT2, KLK1, CYBB, CCR7, IL20RA,
IL17RA, RPSA, SLC25A5, TNFSF13B, NDFIP1, MUC22, FLT3, CTSK, TGM5, TRIM21, HMOX1, EIF2AK1, INS-IGF2, NAT9, TAGAP, BTD, CDX2, NR1H3, IGF2-AS, ERAP1, IL36RN, IL37, PTPN2, S100A7, HLA-DOA,
IFI27, TEX41, EDA, CARINH, COMMD3-BMI1, GJB2, AKR1C3, MASP2, IL20RB, KLK8, CX3CR1, ID1, SOCS3, DUOX1, SLCO6A1, RAD50, CD40, KIR2DS1, LANCL1, ALOX12, SMAD3, CMKLR1, KLK11, TP53, MKI67,
F2RL1, TCAIM, LNPEP, ZNF148, CAT, CCHCR1, NCAM1, RPRD1B, CCR1, LURAP1L, S100A12, NOTCH1, DEFB103A, ANGPT1, IL13RA1, TNFRSF6B, IVL, CXCL8, GRIN1, CX3CL1, RTEL1-TNFRSF6B, LINC00824, PSORS1C2, AQP3, TNFSF8,
ACKR1, PON1, IL19, CCL4L1, MIR99A, ZNF816, ICAM5, MIR486-1, BSG, ELOA, CST6, MMP19, ZMIZ1, MALT1, PDE4B, MMP9, RDUR, DEFB4A, POMC, LINC02571, PTX3, CD28, MUC21, TRMO, IRGM,
MRC1, IL17B, CSF3, SEMA6A, TGM3, TAT, MUL1, NAT1, AREG, CBLL2, FGF7, NXPE1, IL6R, IL13, SDF4, S100A1, AGER, CCR2, TNXB, NTSR1, IRF1, TNFSF13, AQP1, WLS, GPR35,
TRIM65, KCNH7, PSORS4, ATXN2L, NFE2L2, IL17C, JAK2, JUNB, CCR4, ELOVL6, KRT16, NHERF1, GSTP1, BCL2, CCNA2, HLA-E, IL23R, POLI, CYP2C19, FLT4, EGF, HLA-DOB, NAP1L1, QTGAL, SERPINA1,
QTRT1, ADCY10, MGST2, ACOT8, SLURP1, CXCR3, FCGR3B, TAC1, IL17D, BMI1, PSORS3, IL23A, PPARD, CD40LG, MIR221, MTR, USP2, NR4A2, CYP1A1, POU5F1, UQCR10, SEMA3A, TNFRSF17, PIK3CA, RNF5,
EDN1, CXCL10, ISYNA1, PIPOX, USP49, TLR9, SRF, REV3L, VDR, CCL4, APOE, CRH, JAK1, SPATA2, RORC, SFRP4, CD84, LINC02693, AP1S3, PRDX5, TNFRSF10B, CCL5, PLAG1, BACH2, TCF3,
ITGAE, PDCD1, MICA, SOAT1, IGF1R, MAPK8, GAL3ST2, PLCD1, PECAM1, VCAM1, HCG20, CETN1, IL22, DNMT3A, DNASE1, NLN, CD226, CLMN, GCKR, ITGAL, NFKB1, RARRES2, GNE, IL10, ELN,
ISG20, CDKAL1, TRIM32, TGM1, ADAM33, CLEC16A, IL4, NFKBIZ, GATD3B, MCHR1, PSAT1, RPS6KB1, NFATC1, TNFRSF9, HPGDS, HES1, MGMT, CDR3, PSMB9, FLJ31356, CD1D, CMC1, PLAAT4, MIR146A, RNF114,
SMAD2, SAA@, IL1R1, ANGPT2, MYT1L, SOD3, KSR1, HLA-DRB1, LYNX1, AICDA, STAT3, UVRAG, CXCR1, SLCO1C1, UBE2L3, BLOC1S2, PGLYRP1, NTS, SLC52A1, DNAJB4, ACE2, KEAP1, ETS1, IL12RB1, WNT5A,
GPRC5A, ARMH1, LTBR, RPS6KA5, PROS1, COG6, CHI3L1, SOD2, SELPLG, MSMO1, SLPI, RUNX1, UBE2N, TAP2, MAPK3, PPP2R3C, SBNO2, PKIG, ZNF816-ZNF321P, APP, HTC2, CCL4L2, SOCS1, SELE, LAG3,
ALOX15, EEF1A2, LRRC43, IRF5, FUT2, VNN3P, LMLN, SH2B3, CAMK2G, PRORP, TRPC6, MED15, IFNLR1, PUS10, TSPAN14, AHR, EIF4E, TNFRSF1B, NOS2, ADGRL2, GATA3, FAM20B, WG, NAPSA, KLRC2,
TNFAIP3, ABCG2, LINC01714, REL, IFNG, GAPDH, CTSL, PIK3CG, PLG, GH1, GRN, KLK6, RBM45, NOTCH4, SEC14L2, CD34, IGF2, SLC60A2, PSORS8, SLC9A8, CDKN1A, S100B, ACE, KRT17, FLT1,
TNFSF10, IL21, HLA-DMB, LINC00243, SOX9, CA2, IL9, LINC01932, TFIP11, AAA1, F13A1, PGLYRP4, B3GNT2, ADCY7, CASP1, TEK, REL-DT, ITGAM, ADAM17, IL25, HSP90AA1, NFKBIL1, NR1I2, IRF2, CXCL17,
TP63, MAPKAPK2, LRRK2, STX1B, RPE65, REG3A, DDR1, UBAC2, MBTPS1, FZD5, NR5A2, PTGDS, ANXA6, PSORS9, NOS3, TAP1, OPRM1, ROBO3, SPP1, FOSB, NR0B2, CCR6, KYNU, PRR9, DEFB103B,
LINC02213, ITGAX, JAZF1, ID4, PSORS1C3, ERN1, LMTK1, DAP, FASLG, IL13RA2, MGAT5, CLEC7A, KLF13, SERPINB4, SETD1A, MUC16, MST1, MIR143, LYN, CXCL12, APOA1, CRK, FZD2, TRAF3IP2-AS1, ASIP,
ALOX15B, CCR5, TGFA, AHSA1, CAV1, CAVIN1, ZNF750, TIMP3, ZNF365, CKAP4, ACAD8, CCL27, NAA25, NXF1, THADA, PPARA, C3, PPP3CA, HCAR2, KLRC1, PRKCZ, PTTG1, KLK5, CCL2, AKT1,
COX8A, ACO1, CALML5, ADCY3, RPTOR, LINC01250, CTSV, PLA2G10, GBA1LP, MAPK14, S100A4, CRP, FN1, DEFB1, POLR2G, BST2, BSN, PLA2G2A, HLA-A, VNN1, GRHL3, IL21-AS1, IL15RA, RARRES1, HLA-DQA2,
DUSP1, ACTR2, PRKCB, SPMIP7, PRKCQ, IL6, IL15, MYDGF, TSC22D3, PLAT, CSTA, GGH, HLA-DQA1, IFI6, MIR223, KRT5, VNN2, LCE3D, HAX1, HCG22, PI3, PDE4D, C4B, DUT, KLK3,
CCL17, MIR31, ERAP2, ELANE, IL9R, STK40, CS, TNF, MIR125B1, DEFB4B, S100A7A, CCL19, PTPN22, LCE3B, CXCR2, IL33, YDJC, C20orf181, TRIM15, S100A14, IFIH1, SDC1, BANK1, LGALS1, C2,
SIRAL2, ITGB2, GATD3, TNFRSF13C, NFKBIA, PDE7A, FLNB, HP, IL27, SUOX, PSAP, HCG9, CAST, SIRT1, GOT2, HLA-C, MIR146B, SLC9C2, NTRK1, OAS2, PLAU, KDR, AOC3, APRT, PSORS5,
PSORS1C1, CCL7, CARD14, IL17F, NLRP1, NGF, APC, SP140, CREM, TGM2, CARM1, REN, JUN, CD27, MYRF, SEA, IL18, PIAS4, CD14, TNFRSF14, MIR203A, CXCL1, IL1A, PRKN, MTX1,
TSLP, CD163, DEFB104B, SPTLC2, CSF2, AIMP2, MC1R, CCL22, INVS, SLC2A1, TLR6, S100A8, GRAP2, IL12B, MIR193B, SLC22A4, OPN4, CDKN2A, GSTM1, IL1RN, PSMD7, IFNL1, EXOC2, RIC8B, TLR7,
TNFRSF13B, OSMR, IL3, NPSR1, CYLD, LORICRIN, HLA-G, NCKAP1, LEP, CRB1, IL2, RUNX3, HCP5B, FAS, CARD9, FCGR3A, IL18R1, ZC3H12C, FLG, ISG15, TLR2, CEP43, IL1B, GSTK1, LCN2,
ABCC1, SERPINB8, CTLA4, AZI2, ABCB1, TEPSIN, PDE3A, PTPRN2, PTPN6, PIK3CB, PRF1, SAA1, EGR1, CSMD1, ANXA2, CYP2S1, LURAP1L-AS1, HCP5, GABPA, MIR21, MIR130A, ASAP2, EPAS1, ZNF831, CDSN,
SYNGR1, CHST8, IKBKE, IL20, LCE3A, LTA, PCNA, GPR183, HDAC7, SPATA18, KIR2DL5A, POLDIP2, PARK7, IL17A, PSMB8, LPA, SKAP2, CXCR4, CYP24A1, KLK13, IFNGR2, MTHFR, MMP2, SLC12A8, FGF23,
FNDC3A, ZGLP1, PIK3CD, IL2RA, OSM, KRT14, CAMP, HT, PRL, CP, CCRL2, HLA-DQB1, CD68, IL4R, PCLAF, PLCL2, IL24, TGFB1, DENND1B, DKK1, DEFB104A, HRH4, RNF19A, TTC7A, SERPINB3,
IFNA1, C4A, NOD2, ABHD16A, MAPK1, KLK7, ZPBP2, IL36G, ACTA2, JUND, OLIG3, TRAF3IP2, GSTT1, USO1, IFNA13, CDH13, ARG1, ICAM1, IGF1, FOS, CCN1, PSORS6, APOB, MIR492, NPEPPS,
GLIS1, EGFR, TNIP1, ANP32B, PDE4A, NME1, UBASH3A, C17orf67, PRKRA, NME1-NME2, CCR10, SLC12A9, MIF, VEGFA, CXCL9, NME2, RABEPK, HIPK1, MIR155, TYK2, MARCKSL1, FCGR2A, DSG1, PPP6C, RA17,
LCE3C, CCL21, LYZ, NLRP3, CRHR2, IL32, TSBP1, TNFRSF1A, ATG16L1, HLA-DPB1, TLR8, FIBP, HPSE, IL36R, ANKRD55, ELMO1
